microRNA set: PDZRN4
Species: Homo sapiens
Database: miEAA, miRTarBase mature

microRNAs (13):
hsa-miR-1276, hsa-miR-128-3p, hsa-miR-142-5p, hsa-miR-340-5p, hsa-miR-3613-3p, hsa-miR-4282, hsa-miR-4311, hsa-miR-4719, hsa-miR-520d-5p, hsa-miR-524-5p, hsa-miR-5590-3p, hsa-miR-583, hsa-miR-7844-5p
